microRNA set: IK
Species: Homo sapiens
Database: miEAA, NPInter mature

microRNAs (11):
- hsa-miR-570-3p
- hsa-miR-362-3p
- hsa-miR-9-3p
- hsa-miR-450b-3p
- hsa-miR-939-5p
- hsa-miR-323b-3p
- hsa-miR-491-3p
- hsa-miR-424-3p
- hsa-miR-500b-5p
- hsa-miR-194-3p
- hsa-miR-3150a-3p
